microRNA set: response to transforming growth factor beta (GO:0071559)
Species: Mus musculus
Database: miEAA, GO Annotations indirect mature

microRNAs (56):
- mmu-miR-27b-3p
- mmu-miR-511-3p
- mmu-miR-466i-5p
- mmu-miR-882
- mmu-miR-146b-5p
- mmu-miR-467f
- mmu-miR-3473a
- mmu-miR-190a-5p
- mmu-miR-34b-5p
- mmu-miR-466e-5p
- mmu-miR-3100-3p
- mmu-miR-15a-5p
- mmu-let-7b-5p
- mmu-miR-129-5p
- mmu-miR-466p-5p
- mmu-miR-23b-3p
- mmu-miR-466i-3p
- mmu-miR-758-3p
- mmu-miR-1943-5p
- mmu-miR-494-3p
- mmu-miR-210-3p
- mmu-miR-136-5p
- mmu-miR-1187
- mmu-miR-26a-5p
- mmu-miR-582-5p
- mmu-miR-466l-5p
- mmu-miR-1941-3p
- mmu-miR-324-3p
- mmu-miR-17-5p
- mmu-miR-9-5p
- mmu-miR-466k
- mmu-miR-876-5p
- mmu-miR-466d-5p
- mmu-miR-466f-3p
- mmu-miR-329-3p
- mmu-miR-669n
- mmu-miR-542-3p
- mmu-miR-743b-3p
- mmu-miR-1958
- mmu-miR-1198-5p
- mmu-miR-669f-3p
- mmu-miR-3473c
- mmu-miR-24-3p
- mmu-miR-425-5p
- mmu-miR-466a-5p
- mmu-miR-148a-3p
- mmu-miR-181a-5p
- mmu-miR-1264-3p
- mmu-miR-743a-3p
- mmu-miR-875-3p
- mmu-miR-301b-3p
- mmu-miR-185-5p
- mmu-miR-30e-5p
- mmu-miR-362-3p
- mmu-miR-122-5p
- mmu-miR-741-3p
